# ocular hypertension

Organism: Mus musculus
Source: Alliance of Genome Resources disease annotations
Evidence codes: IEA electronic annotation

An eye disease that is characterized by elevated intraocular pressure in the absence of optic nerve damage or visual field loss.

Associated genes (20):
- Sod1 (superoxide dismutase 1, soluble): marker via orthology, IEA based on Sod1 (Rno)
- Acsm3 (acyl-CoA synthetase medium-chain family member 3): marker via orthology, IEA based on Acsm3 (Rno)
- C3 (complement component 3): marker via orthology, IEA based on C3 (Hsa), C3 (Rno)
- Apoa1 (apolipoprotein A-I): marker via orthology, IEA based on Apoa1 (Rno)
- Mmp2 (matrix metallopeptidase 2): marker via orthology, IEA based on Mmp2 (Rno)
- Cryaa (crystallin, alpha A): marker via orthology, IEA based on Cryaa (Rno)
- Mmp1b (matrix metallopeptidase 1b (interstitial collagenase)): implicated via orthology, IEA based on MMP1 (Hsa)
- Myoc (myocilin): implicated via orthology, IEA based on MYOC (Hsa) | marker via orthology, IEA based on Myoc (Rno)
- Bcl2l1 (BCL2-like 1): marker via orthology, IEA based on Bcl2l1 (Rno)
- Cryba1 (crystallin, beta A1): marker via orthology, IEA based on Cryba1 (Rno)
- Gli1 (GLI-Kruppel family member GLI1): marker via orthology, IEA based on Gli1 (Rno)
- Shh (sonic hedgehog signaling molecule): marker via orthology, IEA based on Shh (Rno)
- Smo (smoothened, frizzled class receptor): marker via orthology, IEA based on Smo (Rno)
- Fas (Fas cell surface death receptor): marker via orthology, IEA based on Fas (Rno)
- Mmp1a (matrix metallopeptidase 1a (interstitial collagenase)): implicated via orthology, IEA based on MMP1 (Hsa)
- Mmp9 (matrix metallopeptidase 9): marker via orthology, IEA based on Mmp9 (Rno)
- C1qb (complement component 1, q subcomponent, beta polypeptide): marker via orthology, IEA based on C1QB (Hsa), C1qb (Rno)
- Opa1 (OPA1, mitochondrial dynamin like GTPase): marker via orthology, IEA based on Opa1 (Rno)
- Cdkn1a (cyclin dependent kinase inhibitor 1A): implicated via orthology, IEA based on CDKN1A (Hsa)
- Tpi1 (triosephosphate isomerase 1): marker via orthology, IEA based on Tpi1 (Rno)

Further genes annotated to more specific terms (129):
- Ace2 (angiotensin converting enzyme 2)
- Acvr1 (activin A receptor, type 1)
- Adipoq (adiponectin, C1Q and collagen domain containing)
- Adrb1 (adrenergic receptor, beta 1)
- Adrb2 (adrenergic receptor, beta 2)
- Afap1 (actin filament associated protein 1)
- Ago2 (argonaute RISC catalytic subunit 2)
- Anapc2 (anaphase promoting complex subunit 2)
- Anxa3 (annexin A3)
- Apoa4 (apolipoprotein A-IV)
- Apoc3 (apolipoprotein C-III)
- Apoe (apolipoprotein E)
- Asb10 (ankyrin repeat and SOCS box-containing 10)
- Atf2 (activating transcription factor 2)
- Bad (BCL2-associated agonist of cell death)
- Bax (BCL2-associated X protein)
- Bcl2 (B cell leukemia/lymphoma 2)
- Bdnf (brain derived neurotrophic factor)
- Becn1 (beclin 1, autophagy related)
- Bex3 (brain expressed X-linked 3)
- Cat (catalase)
- Cav1 (caveolin 1, caveolae protein)
- Cav2 (caveolin 2)
- Ccnd2 (cyclin D2)
- Ccr5 (C-C motif chemokine receptor 5)
- Cdk7 (cyclin dependent kinase 7)
- Cdkn1b (cyclin dependent kinase inhibitor 1B)
- Cdkn2b (cyclin dependent kinase inhibitor 2B)
- Cfh (complement component factor h)
- Cfhr4 (complement factor H-related 4)
- Clu (clusterin)
- Cntf (ciliary neurotrophic factor)
- Col18a1 (collagen, type XVIII, alpha 1)
- Col6a3 (collagen, type VI, alpha 3)
- Crp (C-reactive protein, pentraxin-related)
- Cyp1b1 (cytochrome P450, family 1, subfamily b, polypeptide 1)
- Edn1 (endothelin 1)
- Eef2 (eukaryotic translation elongation factor 2)
- Efemp1 (epidermal growth factor-containing fibulin-like extracellular matrix protein 1)
- egl2
- Eln (elastin)
- Epo (erythropoietin)
- Epor (erythropoietin receptor)
- Esr2 (estrogen receptor 2 (beta))
- Fbn1 (fibrillin 1)
- Foxc1 (forkhead box C1)
- Foxd3 (forkhead box D3)
- Gem (GTP binding protein overexpressed in skeletal muscle)
- Glul (glutamate-ammonia ligase)
- Gmds (GDP-mannose 4, 6-dehydratase)
- Gpnmb (glycoprotein (transmembrane) nmb)
- Gstm1 (glutathione S-transferase, mu 1)
- Gstm2 (glutathione S-transferase, mu 2)
- Gstm3 (glutathione S-transferase, mu 3)
- Gstm6 (glutathione S-transferase, mu 6)
- Gstt1 (glutathione S-transferase, theta 1)
- Gucy1a1 (guanylate cyclase 1, soluble, alpha 1)
- H2-Ab1 (histocompatibility 2, class II antigen A, beta 1)
- H2-Eb1 (histocompatibility 2, class II antigen E beta)
- H2-Eb2 (histocompatibility 2, class II antigen E beta2)
- Hdac1 (histone deacetylase 1)
- Heph (hephaestin)
- Hgf (hepatocyte growth factor)
- Hnf4a (hepatic nuclear factor 4, alpha)
- Hspd1 (heat shock protein 1 (chaperonin))
- Id1 (inhibitor of DNA binding 1, HLH protein)
- Il10 (interleukin 10)
- Il2 (interleukin 2)
- Il6 (interleukin 6)
- Jun (Jun proto-oncogene, AP-1 transcription factor subunit)
- Lamb2 (laminin, beta 2)
- Lgr4 (leucine-rich repeat-containing G protein-coupled receptor 4)
- Lingo1 (leucine rich repeat and Ig domain containing 1)
- Loxl1 (lysyl oxidase-like 1)
- Lrp2 (low density lipoprotein receptor-related protein 2)
- Ltbp2 (latent transforming growth factor beta binding protein 2)
- Lyst (lysosomal trafficking regulator)
- Map1lc3a (microtubule-associated protein 1 light chain 3 alpha)
- Mas1 (MAS1 proto-oncogene, G protein-coupled receptor)
- Mbl2 (mannose-binding lectin (protein C) 2)
- Meis2 (Meis homeobox 2)
- Mettl23 (methyltransferase like 23)
- Mthfr (methylenetetrahydrofolate reductase)
- Muc5ac (mucin 5, subtypes A and C, tracheobronchial/gastric)
- Myrf (myelin regulatory factor)
- Nefh (neurofilament, heavy polypeptide)
- Ngf (nerve growth factor)
- Ngfr (nerve growth factor receptor (TNFR superfamily, member 16))
- Nmnat3 (nicotinamide nucleotide adenylyltransferase 3)
- Nos3 (nitric oxide synthase 3, endothelial cell)
- Ntf5 (neurotrophin 5)
- Ntm (neurotrimin)
- Ntrk1 (neurotrophic tyrosine kinase, receptor, type 1)
- Ntrk2 (neurotrophic tyrosine kinase, receptor, type 2)
- Ogg1 (8-oxoguanine DNA-glycosylase 1)
- Optn (optineurin)
- Pax6 (paired box 6)
- Pbx1 (pre B cell leukemia homeobox 1)
- Pitx2 (paired-like homeodomain transcription factor 2)
- Pon1 (paraoxonase 1)
- Prss56 (serine protease 56)
- Ptgs1 (prostaglandin-endoperoxide synthase 1)
- Ptpn11 (protein tyrosine phosphatase, non-receptor type 11)
- Rftn1 (raftlin lipid raft linker 1)
- Sbf2 (SET binding factor 2)
- Selenbp1 (selenium binding protein 1)
- Selenbp2 (selenium binding protein 2)
- Serpine1 (serine (or cysteine) peptidase inhibitor, clade E, member 1)
- Sh3pxd2b (SH3 and PX domains 2B)
- Slc1a1 (solute carrier family 1 (neuronal/epithelial high affinity glutamate transporter, system Xag), member 1)
- Slc1a3 (solute carrier family 1 (glial high affinity glutamate transporter), member 3)
- Slc4a4 (solute carrier family 4 (anion exchanger), member 4)
- Sncg (synuclein, gamma)
- Sod2 (superoxide dismutase 2, mitochondrial)
- Sqstm1 (sequestosome 1)
- Stra6 (stimulated by retinoic acid gene 6)
- Tap1 (transporter 1, ATP-binding cassette, sub-family B (MDR/TAP))
- Tbk1 (TANK-binding kinase 1)
- Tek (TEK receptor tyrosine kinase)
- Tfap2b (transcription factor AP-2 beta)
- Thbs1 (thrombospondin 1)
- Tlr4 (toll-like receptor 4)
- Tnf (tumor necrosis factor)
- Trp53 (transformation related protein 53)
- Txn1 (thioredoxin 1)
- Txnip (thioredoxin interacting protein)
- Tyr (tyrosinase)
- Vegfa (vascular endothelial growth factor A)
- Wdr36 (WD repeat domain 36)

Identifier: DOID:9282
Synonyms: ocular hypertensions; Suspect Glaucoma; suspect glaucomas
Parent terms: is a eye disease
Child terms with annotated genes: glaucoma (137)
